abnormality of circulating protein level
Homo sapiens, Harmonizome dataset HPO Gene-Disease Associations

Link: http://compbio.charite.de/hpoweb/showterm?id=HP:0010876
Set type: phenotype
Association: gene-phenotype associations by mapping disease genes to disease phenotypes
Measurement: association by data aggregation

Genes (150):
- ACADVL (acyl-CoA dehydrogenase very long chain)
- ACTA1 (actin alpha 1, skeletal muscle)
- ACTN4 (actinin alpha 4)
- AGL (amylo-alpha-1,6-glucosidase and 4-alpha-glucanotransferase)
- AIFM1 (apoptosis inducing factor mitochondria associated 1)
- ANO5 (anoctamin 5)
- APTX (aprataxin)
- AR (androgen receptor)
- ARHGDIA (Rho GDP dissociation inhibitor alpha)
- ATM (ATM serine/threonine kinase)
- B2M (beta-2-microglobulin)
- B3GALNT2 (beta-1,3-N-acetylgalactosaminyltransferase 2)
- B3GNT1
- B4GALT1 (beta-1,4-galactosyltransferase 1)
- BAG3 (BAG cochaperone 3)
- BMPR1A (bone morphogenetic protein receptor type 1A)
- C19orf12 (chromosome 19 open reading frame 12)
- CAPN3 (calpain 3)
- CAV3 (caveolin 3)
- CAVIN1 (caveolae associated protein 1)
- CCBE1 (collagen and calcium binding EGF domains 1)
- CHKB (choline kinase beta)
- CNBP (CCHC-type zinc finger nucleic acid binding protein)
- COG8 (component of oligomeric golgi complex 8)
- COL4A1 (collagen type IV alpha 1 chain)
- COL6A1 (collagen type VI alpha 1 chain)
- COL6A2 (collagen type VI alpha 2 chain)
- COL6A3 (collagen type VI alpha 3 chain)
- COL9A3 (collagen type IX alpha 3 chain)
- COQ2 (coenzyme Q2, polyprenyltransferase)
- COQ8B (coenzyme Q8B)
- CPT1A (carnitine palmitoyltransferase 1A)
- CPT2 (carnitine palmitoyltransferase 2)
- CRPPA (CDP-L-ribitol pyrophosphorylase A)
- CRYAB (crystallin alpha B)
- DAG1 (dystroglycan 1)
- DCLRE1C (DNA cross-link repair 1C)
- DGAT1 (diacylglycerol O-acyltransferase 1)
- DGUOK (deoxyguanosine kinase)
- DMD (dystrophin)
- DMGDH (dimethylglycine dehydrogenase)
- DNA2 (DNA replication helicase/nuclease 2)
- DNAJB6 (DnaJ heat shock protein family (Hsp40) member B6)
- DNM2 (dynamin 2)
- DOK7 (docking protein 7)
- DPAGT1 (dolichyl-phosphate N-acetylglucosaminephosphotransferase 1)
- DPM1 (dolichyl-phosphate mannosyltransferase subunit 1, catalytic)
- DPM2 (dolichyl-phosphate mannosyltransferase subunit 2, regulatory)
- DPM3 (dolichyl-phosphate mannosyltransferase subunit 3, regulatory)
- DYSF (dysferlin)
- EMD (emerin)
- ENO3 (enolase 3)
- FAH (fumarylacetoacetate hydrolase)
- FAM111B (FAM111 trypsin like peptidase B)
- FHL1 (four and a half LIM domains 1)
- FKRP (fukutin related protein)
- FKTN (fukutin)
- FLNC (filamin C)
- GAA (alpha glucosidase)
- GFPT1 (glutamine--fructose-6-phosphate transaminase 1)
- GMPPB (GDP-mannose pyrophosphorylase B)
- GNE (glucosamine (UDP-N-acetyl)-2-epimerase/N-acetylmannosamine kinase)
- GOSR2 (golgi SNAP receptor complex member 2)
- HINT1 (histidine triad nucleotide binding protein 1)
- HNRNPDL (heterogeneous nuclear ribonucleoprotein D like)
- ISCU (iron-sulfur cluster assembly enzyme)
- ITGA6 (integrin subunit alpha 6)
- ITGA7 (integrin subunit alpha 7)
- ITGB4 (integrin subunit beta 4)
- KCNA1 (potassium voltage-gated channel subfamily A member 1)
- LAMA2 (laminin subunit alpha 2)
- LAMB2 (laminin subunit beta 2)
- LAMP2 (lysosome associated membrane protein 2)
- LARGE1 (LARGE xylosyl- and glucuronyltransferase 1)
- LDB3 (LIM domain binding 3)
- LDHA (lactate dehydrogenase A)
- LMNA (lamin A/C)
- LPIN1 (lipin 1)
- MATR3 (matrin 3)
- MGME1 (mitochondrial genome maintenance exonuclease 1)
- MKS1 (MKS transition zone complex subunit 1)
- MPI (mannose phosphate isomerase)
- MVK (mevalonate kinase)
- MYF6 (myogenic factor 6)
- MYH14 (myosin heavy chain 14)
- MYH7 (myosin heavy chain 7)
- MYO1E (myosin IE)
- MYOT (myotilin)
- NEB (nebulin)
- NLRP12 (NLR family pyrin domain containing 12)
- NPHS1 (NPHS1 adhesion molecule, nephrin)
- NPHS2 (NPHS2 stomatin family member, podocin)
- NSUN2 (NOP2/Sun RNA methyltransferase 2)
- OCRL (OCRL inositol polyphosphate-5-phosphatase)
- ORAI1 (ORAI calcium release-activated calcium modulator 1)
- PGAM2 (phosphoglycerate mutase 2)
- PGM1 (phosphoglucomutase 1)
- PHKA1 (phosphorylase kinase regulatory subunit alpha 1)
- PLA2G6 (phospholipase A2 group VI)
- PLCE1 (phospholipase C epsilon 1)
- PLEC (plectin)
- PLEKHG5 (pleckstrin homology and RhoGEF domain containing G5)
- PMM2 (phosphomannomutase 2)
- PNPLA2 (patatin like domain 2, triacylglycerol lipase)
- POLG (DNA polymerase gamma, catalytic subunit)
- POLG2 (DNA polymerase gamma 2, accessory subunit)
- POMGNT1 (protein O-linked mannose N-acetylglucosaminyltransferase 1 (beta 1,2-))
- POMK (protein O-mannose kinase)
- POMT1 (protein O-mannosyltransferase 1)
- POMT2 (protein O-mannosyltransferase 2)
- PRF1 (perforin 1)
- PRSS1 (serine protease 1)
- PTPRO (protein tyrosine phosphatase receptor type O)
- PYGM (glycogen phosphorylase, muscle associated)
- RAG1 (recombination activating 1)
- RAG2 (recombination activating 2)
- RBCK1 (RANBP2-type and C3HC4-type zinc finger containing 1)
- RYR1 (ryanodine receptor 1)
- SAR1B (secretion associated Ras related GTPase 1B)
- SCN4A (sodium voltage-gated channel alpha subunit 4)
- SERPINA7 (serpin family A member 7)
- SETX (senataxin)
- SGCA (sarcoglycan alpha)
- SGCB (sarcoglycan beta)
- SGCG (sarcoglycan gamma)
- SIL1 (SIL1 nucleotide exchange factor)
- SKIC3 (SKI3 subunit of superkiller complex)
- SLC16A1 (solute carrier family 16 member 1)
- SLC25A20 (solute carrier family 25 member 20)
- SMAD4 (SMAD family member 4)
- STIM1 (stromal interaction molecule 1)
- SUCLA2 (succinate-CoA ligase ADP-forming subunit beta)
- SYNE1 (spectrin repeat containing nuclear envelope protein 1)
- SYNE2 (spectrin repeat containing nuclear envelope protein 2)
- TCAP (titin-cap)
- TF (transferrin)
- TFG (trafficking from ER to golgi regulator)
- TIA1 (TIA1 cytotoxic granule associated RNA binding protein)
- TK2 (thymidine kinase 2)
- TMEM165 (transmembrane protein 165)
- TMPRSS15 (transmembrane serine protease 15)
- TRAPPC11 (trafficking protein particle complex subunit 11)
- TRIM32 (tripartite motif containing 32)
- TRPV4 (transient receptor potential cation channel subfamily V member 4)
- TSFM (Ts translation elongation factor, mitochondrial)
- TTN (titin)
- UBR1 (ubiquitin protein ligase E3 component n-recognin 1)
- VCP (valosin containing protein)
- VPS13A (vacuolar protein sorting 13 homolog A)
- XK (X-linked Kx blood group antigen, Kell and VPS13A binding protein)
